phosphatidylinositol-3,5-bisphosphate binding
Homo sapiens, Harmonizome dataset GO Molecular Function Annotations 2015

Interacting selectively and non-covalently with phosphatidylinositol-3,5-bisphosphate, a derivative of phosphatidylinositol in which the inositol ring is phosphorylated at the 3' and 5' positions. (Gene Ontology, GO_0080025)

Link: http://amigo.geneontology.org/amigo/term/GO:0080025
Set type: molecular function

Genes (19):
- RS1 (retinoschisin 1)
- JPH2 (junctophilin 2)
- SH3PXD2B (SH3 and PX domains 2B)
- SNX3 (sorting nexin 3)
- WASHC2C (WASH complex subunit 2C)
- MAPKAP1 (MAPK associated protein 1)
- CLVS1 (clavesin 1)
- RAG2 (recombination activating 2)
- WIPI2 (WD repeat domain, phosphoinositide interacting 2)
- CLVS2 (clavesin 2)
- PHLDA3 (pleckstrin homology like domain family A member 3)
- KIF16B (kinesin family member 16B)
- PLEKHA5 (pleckstrin homology domain containing A5)
- WDR45 (WD repeat domain 45)
- WIPI1 (WD repeat domain, phosphoinositide interacting 1)
- SESTD1 (SEC14 and spectrin domain containing 1)
- COMMD1 (copper metabolism domain containing 1)
- GBF1 (golgi brefeldin A resistant guanine nucleotide exchange factor 1)
- WDR45B (WD repeat domain 45B)
